regulation of olfactory learning (GO:0090328)
Drosophila melanogaster, FlyEnrichr library GO Biological Process GeneRIF Predicted zscore

Set type: genes predicted for the term from their co-expression with genes already linked to it

Genes (86):
- 2mit (2mit)
- 5-HT2B (5-hydroxytryptamine (serotonin) receptor 2B)
- Ace (Acetylcholine esterase)
- Actbeta (Activin-beta)
- AGO1 (Argonaute-1)
- Alk (Anaplastic lymphoma kinase)
- Aplip1 (APPL-interacting protein 1)
- Appl (beta amyloid protein precursor-like)
- Atg1 (Autophagy-related 1)
- brp (bruchpilot)
- Cadps (Calcium-dependent secretion activator)
- CaMKII (Calcium/calmodulin-dependent protein kinase II)
- CASK (CASK)
- chn (charlatan)
- cmpy (crimpy)
- Cow (Carrier of Wingless)
- cpo (couch potato)
- crb (crumbs)
- csw (corkscrew)
- Dab (Disabled)
- dlg1 (discs large 1)
- DopEcR (Dopamine/Ecdysteroid receptor)
- Dscam2 (Down syndrome cell adhesion molecule 2)
- elav (embryonic lethal abnormal vision)
- EndoA (Endophilin A)
- ewg (erect wing)
- Fife (fife)
- fred (friend of echinoid)
- futsch (futsch)
- fwe (flower)
- Galphao (G protein alpha subunit o)
- Gfrl (Glial cell line-derived neurotrophic family receptor-like)
- Ggamma1 (G protein gamma subunit 1)
- Hs3st-A (Heparan sulfate 3-O sulfotransferase-A)
- hth (homothorax)
- inaE (inactivation no afterpotential E)
- Khc-73 (Kinesin heavy chain 73)
- lap (like-AP180)
- Lar (Leukocyte-antigen-related-like)
- mGluR (metabotropic Glutamate Receptor)
- na (narrow abdomen)
- Nf1 (Neurofibromin 1)
- Nlg2 (Neuroligin 2)
- nSyb (neuronal Synaptobrevin)
- nwk (nervous wreck)
- Oamb (Octopamine receptor in mushroom bodies)
- Octalpha2R (alpha2-adrenergic-like octopamine receptor)
- pan (pangolin)
- Pka-C1 (Protein kinase, cAMP-dependent, catalytic subunit 1)
- Plc21C (Phospholipase C at 21C)
- qvr (quiver)
- Rab3 (Rab3)
- Rbp (RIM-binding protein)
- repo (reversed polarity)
- rg (rugose)
- RhoGAP100F (Rho GTPase activating protein at 100F)
- RhoGAPp190 (Rho GTPase activating protein p190)
- robo3 (roundabout 3)
- Schip1 (Schwannomin interacting protein 1)
- sdt (stardust)
- Sema1a (Semaphorin 1a)
- Sema2b (Semaphorin 2b)
- sgg (shaggy)
- Sh (Shaker)
- shakB (shaking B)
- Shal (Shaker cognate l)
- shi (shibire)
- side (sidestep)
- siz (schizo)
- sky (skywalker)
- Sxl (Sex lethal)
- syd (sunday driver)
- Syn (Synapsin)
- Syt1 (Synaptotagmin 1)
- Syt4 (Synaptotagmin 4)
- tay (tay bridge)
- Ten-a (Tenascin accessory)
- ths (thisbe)
- tow (target of wingless)
- toy (twin of eyeless)
- tutl (turtle)
- unc-104 (uncoordinated-104)
- unc-13 (unc-13)
- unc79 (uncoordinated 79)
- unc80 (uncoordinated 80)
- wit (wishful thinking)
